# IL21R-AS1

Organism: Homo sapiens
Source: miEAA, NPInter mature

microRNAs (2):
hsa-miR-300, hsa-miR-381-3p
